# TG(20:4(8Z,11Z,14Z,17Z)/22:5(7Z,10Z,13Z,16Z,19Z)/20:4(8Z,11Z,14Z,17Z))

Organism: Homo sapiens
Source: Harmonizome dataset HMDB Metabolites of Enzymes
Set type: metabolite
Association: protein-metabolite associations by manual literature curation
Measurement: association by literature curation

Genes (34):
- P4HB (prolyl 4-hydroxylase subunit beta)
- CEL (carboxyl ester lipase)
- MTTP (microsomal triglyceride transfer protein)
- MOGAT1 (monoacylglycerol O-acyltransferase 1)
- CD36 (CD36 molecule (CD36 blood group))
- CPT1A (carnitine palmitoyltransferase 1A)
- MGLL (monoglyceride lipase)
- PNPLA3 (patatin like domain 3, 1-acylglycerol-3-phosphate O-acyltransferase)
- CPT2 (carnitine palmitoyltransferase 2)
- LIPE (lipase E, hormone sensitive type)
- APOA4 (apolipoprotein A4)
- PNLIP (pancreatic lipase)
- APOA5 (apolipoprotein A5)
- LPL (lipoprotein lipase)
- PNLIPRP1 (pancreatic lipase related protein 1)
- APOB (apolipoprotein B)
- LIPA (lipase A, lysosomal acid type)
- LIPF (lipase F, gastric type)
- PNLIPRP2 (pancreatic lipase related protein 2 (gene/pseudogene))
- MOGAT2 (monoacylglycerol O-acyltransferase 2)
- CES1 (carboxylesterase 1)
- DGAT2 (diacylglycerol O-acyltransferase 2)
- APOC3 (apolipoprotein C3)
- APOE (apolipoprotein E)
- PLB1 (phospholipase B1)
- PNPLA4 (patatin like domain 4, phospholipase and triacylglycerol lipase)
- DGAT1 (diacylglycerol O-acyltransferase 1)
- MOGAT3 (monoacylglycerol O-acyltransferase 3)
- LIPG (lipase G, endothelial type)
- CPT1B (carnitine palmitoyltransferase 1B)
- SLC27A1 (solute carrier family 27 member 1)
- APOA1 (apolipoprotein A1)
- CETP (cholesteryl ester transfer protein)
- LIPC (lipase C, hepatic type)

Link: http://www.hmdb.ca/metabolites/HMDB55671
